GO term: enzyme-substrate adaptor activity
Species: Rattus norvegicus
Database: Gene Ontology annotations
Description: An adaptor that brings together an enzyme and its substrate. Adaptors recruit the substrate to its enzyme, thus contributing to substrate selection and specificity.
Identifier: GO:0140767
Parent terms: is a protein-macromolecule adaptor activity
Child terms with annotated genes: protein ADP-ribosyltransferase-substrate adaptor activity (4); ubiquitin-like ligase-substrate adaptor activity (148)
Aspect: molecular function
Evidence codes: IBA biological aspect of ancestor; IEA electronic annotation; ISO sequence orthology; ISS sequence or structural similarity

Genes annotated directly (3):
- Anapc7 (anaphase promoting complex subunit 7): enables, IBA; IEA; ISO
- Gfi1 (growth factor independent 1 transcriptional repressor): enables, ISS; ISO
- Ppp2r2d (protein phosphatase 2, regulatory subunit B, delta): enables, ISS; ISO

Genes annotated directly: enables, IBA (6):
- Adrm1 (ADRM1 26S proteasome ubiquitin receptor)
- Cdc27 (cell division cycle 27)
- Cdc50a (cell division cycle 50 P4-ATPase accessory subunit A)
- Cdc50b (cell division cycle 50 P4-ATPase accessory subunit B)
- Prr3 (proline rich 3)
- Tmem30c (transmembrane protein 30C)

Genes annotated directly: enables, IEA; ISO (6):
- Eme2 (essential meiotic structure-specific endonuclease subunit 2)
- Rictor (RPTOR independent companion of MTOR, complex 2)
- Rbm47 (RNA binding motif protein 47)
- Hsp90aa1 (heat shock protein 90 alpha family class A member 1)
- Qtrt2 (queuine tRNA-ribosyltransferase accessory subunit 2)
- Rptor (regulatory associated protein of MTOR, complex 1)

Genes annotated directly: enables, ISS; IEA; ISO (4):
Ppp1r10 Tut1 Ppp2r2a Mapkap1

Genes annotated directly: enables, ISO (6):
A1cf, Epc1, Lalba, Magi3, Rragc, Wdr6

Further genes annotated to more specific terms (152):
LOC134481896 Lrrc58 Nmnat2 Znrd2 Fbxo7 Pramel53l1 Dcaf1 Fem1b Pramef8l2 Klhl2 Pramef20l1 Arrdc4 Paqr3 Smad6 Rab40b Asb16 Klhl12 Klhl38 Ubr4 Axin1 Fbxo3 Fzr1 Pramel36 Spsb3 Klhl20
Keap1 Klhdc3 Socs7 Pramel38 Fbxo42 Fem1c Fem1a Pef1 Ccin Spsb1 Enc1 Fbxo24 Pcmtd1 Pramef8l3 Fbxo22 Asb18 Klhl21 Klhdc1 Klhl17 Pramel53 Klhl28 LOC134481897 Hpf1 Skp1 Klhl7
Klhl36 Pramel7 Fbxo45 Klhl15 Cdc20 Klhl29 Klhl25 Det1 Rhobtb2 Skp2 Dcaf12 Arrdc1 Fbxo9 Ccnf Kif12 Fbxl19 Fbxw8 Fbxo44 Asb11 Vhl Klhl30 Kbtbd12 Btrc Smad7 Klhdc10
Fbxo28 Pramef20 Pdcd6 Asb9 Fbxo31 Dcaf13 LOC100909936 Spsb2 Lztr1 Pramel36l1 Sh3bgrl Spsb4 Pramex1 Fbxl20 Klhl10 Wdr77 Pramef12 Pramef17 Pramel38l2 Klhdc2 Fbxl2 Fbxl21 Tnfaip1 Fbxo46 Pramef25
Klhl24 Zswim8 Pramef27 Armc5 Fbxo32 Ambra1 Fbxw11 Fbxo4 Asb10 Pnkp Pramef8 Klhl23 Dtx3l Fbxo38 Klhl11 Klhl4 Cdk5rap3 Pramel6 Fbxl4 Kctd13 Fbxo11 Ankrd9 Trpc4ap Herpud1 Kbtbd2
Kctd17 Asb7 Ercc8 Socs2 Asb14 Appbp2 Klhl22 Pramel34 Klhl6 Rab40c Pramex2 Kctd10 Fbxl22 Klhl3 Fbxw7 Fbxw4 Klhl40 Pramel Klhl41 LOC120103107 Kbtbd8 Kbtbd7 Sel1l Trim55 Kbtbd3
Crbn Nmnat1
